# negative regulation of interleukin-17 production

Organism: Canis lupus familiaris
Source: Gene Ontology annotations
Aspect: biological process
Evidence codes: IEA electronic annotation

Any process that stops, prevents, or reduces the frequency, rate, or extent of production of any member of the interleukin-17 family of cytokines.

Genes annotated directly: involved in, IEA (10):
- TGFB1 (transforming growth factor beta 1)
- FOXP3 (forkhead box P3)
- IL27RA (interleukin 27 receptor subunit alpha)
- IFNG (interferon gamma)
- PRNP (prion protein)
- IL12B (interleukin 12B)
- IL12A (interleukin 12A)
- VSIR (V-set immunoregulatory receptor)
- TLR4 (toll like receptor 4)
- IL36RN (interleukin 36 receptor antagonist)

Identifier: GO:0032700
Synonyms: down regulation of interleukin-17 production; downregulation of interleukin-17 production; negative regulation of Cytotoxic T-lymphocyte-associated antigen 8 secretion; negative regulation of IL-17 production
Parent terms: is a negative regulation of cytokine production; is a regulation of interleukin-17 production
Regulates: negatively regulates interleukin-17 production
